GO term: antifungal innate immune response
Species: Arabidopsis thaliana
Database: Gene Ontology annotations
Description: An defense response against a fungus mediated through an innate immune response. An innate immune response is mediated by germline encoded components that directly recognize components of potential pathogens.
Identifier: GO:0061760
Parent terms: is a innate immune response; is a defense response to fungus
Aspect: biological process
Evidence codes: IMP mutant phenotype

Genes annotated directly (1):
- AT3G03970 (ARM repeat superfamily protein): involved in, IMP PMID:24891605
